# neutrophil activation involved in immune response (GO:0002283)

Organism: Homo sapiens
Source: miEAA, GO Annotations indirect mature

microRNAs (123):
hsa-miR-106a-3p, hsa-miR-10a-5p, hsa-miR-10b-5p, hsa-miR-1184, hsa-miR-122-5p, hsa-miR-1225-3p, hsa-miR-1236-3p, hsa-miR-1267, hsa-miR-1304-3p, hsa-miR-130a-3p, hsa-miR-130b-3p, hsa-miR-1343-3p, hsa-miR-1468-5p, hsa-miR-1976, hsa-miR-203a-3p, hsa-miR-204-3p, hsa-miR-2115-5p, hsa-miR-23a-5p, hsa-miR-23b-5p, hsa-miR-25-3p, hsa-miR-301a-3p, hsa-miR-301b-3p, hsa-miR-3074-5p, hsa-miR-31-5p, hsa-miR-3135b,
hsa-miR-3156-5p, hsa-miR-3182, hsa-miR-3199, hsa-miR-32-5p, hsa-miR-331-3p, hsa-miR-335-5p, hsa-miR-363-3p, hsa-miR-3652, hsa-miR-365a-5p, hsa-miR-365b-5p, hsa-miR-3664-5p, hsa-miR-3666, hsa-miR-367-3p, hsa-miR-367-5p, hsa-miR-3689d, hsa-miR-377-5p, hsa-miR-3977, hsa-miR-4279, hsa-miR-4295, hsa-miR-4423-5p, hsa-miR-4430, hsa-miR-4433a-3p, hsa-miR-4537, hsa-miR-454-3p, hsa-miR-455-3p,
hsa-miR-4643, hsa-miR-4646-5p, hsa-miR-4691-5p, hsa-miR-4722-3p, hsa-miR-4725-5p, hsa-miR-4740-3p, hsa-miR-4742-3p, hsa-miR-4747-5p, hsa-miR-4766-5p, hsa-miR-4768-3p, hsa-miR-4772-3p, hsa-miR-4780, hsa-miR-4795-5p, hsa-miR-486-3p, hsa-miR-490-3p, hsa-miR-498-5p, hsa-miR-500a-3p, hsa-miR-504-3p, hsa-miR-506-5p, hsa-miR-516a-3p, hsa-miR-516b-3p, hsa-miR-5186, hsa-miR-5190, hsa-miR-5196-5p, hsa-miR-5197-5p,
hsa-miR-532-5p, hsa-miR-544b, hsa-miR-586, hsa-miR-6086, hsa-miR-615-3p, hsa-miR-623, hsa-miR-630, hsa-miR-642a-3p, hsa-miR-642b-3p, hsa-miR-649, hsa-miR-6499-3p, hsa-miR-6501-5p, hsa-miR-6516-5p, hsa-miR-6727-3p, hsa-miR-6732-3p, hsa-miR-6736-3p, hsa-miR-6742-3p, hsa-miR-6747-3p, hsa-miR-6749-3p, hsa-miR-6778-3p, hsa-miR-6780b-3p, hsa-miR-6783-3p, hsa-miR-6787-3p, hsa-miR-6792-3p, hsa-miR-6801-3p,
hsa-miR-6809-5p, hsa-miR-6810-3p, hsa-miR-6812-3p, hsa-miR-6819-3p, hsa-miR-6849-3p, hsa-miR-6851-5p, hsa-miR-6852-5p, hsa-miR-6877-3p, hsa-miR-6890-3p, hsa-miR-7152-5p, hsa-miR-7156-3p, hsa-miR-7162-3p, hsa-miR-7162-5p, hsa-miR-744-3p, hsa-miR-7847-3p, hsa-miR-7851-3p, hsa-miR-8052, hsa-miR-892c-5p, hsa-miR-92a-3p, hsa-miR-92b-3p, hsa-miR-939-3p, hsa-miR-942-3p, hsa-miR-99b-3p
